Organism: Homo sapiens
Source: GTRD 20.06 (part 2 of 2)
Method: at least one ChIP-seq meta-cluster of the factor in the promoter, -1000 to +100 bp from the transcription start site

Bound genes, continued:
LACC1, LACTB, LAMA4, LAMB2, LAMP1, LAMTOR2, LAP3, LAPTM4A, LARP1, LARP1B, LASP1, LCN15, LCOR, LDB1, LDHA, LEMD3, LENG9, LEPR, LEPROT, LGALSL, LGI4, LGMN, LHFPL2, LIAS, LIF-AS2,
LILRB3, LIMA1, LIMK2, LIN9, LINC00339, LINC00667, LINC00680, LINC00863, LINC00869, LINC00886, LINC01010, LINC01128, LINC01145, LINC01273, LINC01275, LINC01409, LINC01411, LINC01431, LINC01465, LINC01547, LINC01592, LINC01600, LINC01607, LINC01635, LINC01664,
LINC01750, LINC01767, LINC01770, LINC01775, LINC01778, LINC01779, LINC02076, LINC02093, LINC02166, LINC02210, LINC02210-CRHR1, LINC02352, LINC02593, LINC02846, LINC02851, LINC03011, LINC03100, LINC03143, LINGO1, LIX1L-AS1, LLGL2, LMAN2, LMBR1, LMBRD2, LMF1,
LMF2, LMNB1, LMNB1-DT, LOC100419928, LOC100506235, LOC100507250, LOC101927344, LOC101927702, LOC101927793, LOC101928053, LOC101929536, LOC102723834, LOC102724159, LOC105369167, LOC105369728, LOC105370532, LOC105372165, LOC105372295, LOC105372435, LOC105372705, LOC105373496, LOC107984643, LOC107986277, LOC112268270, LOC124900256,
LOC124901355, LOC124901405, LOC124903031, LOC124903629, LOC124903670, LOC124903852, LOC124904154, LOC124904522, LOC124904535, LOC124904917, LOC124909376, LONRF1, LPGAT1, LPGAT1-AS1, LRCH3, LRFN3, LRFN4, LRIG1, LRIG3, LRIG3-DT, LRP1, LRP10, LRP11, LRP6, LRRC10B,
LRRC23, LRRC37A3, LRRC37A5P, LRRC40, LRRC42, LRRC47, LRRC49, LRRC59, LRRC8B, LRRC8D, LRRCC1, LRRD1, LRRFIP2, LRRK2, LRWD1, LSG1, LSM11, LSM14A, LSM2, LSM4, LSM5, LSS, LTA4H, LTBP3, LTBP4,
LTK, LTN1, LUC7L, LUC7L3, LY6K, LYPD6, LYPLA2, LYPLAL1, LYPLAL1-DT, LYSET, LYSMD1, LYSMD4, LZIC, LZTFL1, LZTR1, LZTS2, MACF1, MACROD1, MAD2L2, MADCAM1, MAFB, MAFK, MAGI2, MAGI2-AS3, MAGIX,
MAGOHB, MAHAC, MAIP1, MAK, MAK16, MALAT1, MALSU1, MAML1, MAML3, MAN1A2, MAN2A2, MANEAL, MAP1S, MAP2K2, MAP2K3, MAP2K4, MAP3K11, MAP3K13, MAP3K2, MAP3K2-DT, MAP3K6, MAP3K7, MAP4, MAP7D1, MAPK1,
MAPK10, MAPK12, MAPK14, MAPK6, MAPK6-DT, MAPK9, MAPK9-DT, MAPKAPK2, MAPKAPK5, MAPKAPK5-AS1, MAPRE2, MARCHF10, MARCHF2, MARCHF4, MARCHF8, MARCKSL1, MARK1, MARK4, MARVELD1, MAST1, MAST4, MASTL, MATN1, MATR3, MAX,
MAZ, MBD2, MBD5, MBD6, MBLAC2, MBNL3, MBOAT7, MBTD1, MBTPS1, MBTPS2, MC1R, MCC, MCEE, MCL1, MCM3AP-AS1, MCM4, MCM7, MCOLN1, MCOLN3, MCTP1, MDGA1, MDH1, MDM2, MDM4, MDP1,
MEAK7, MECOM, MECR, MED14, MED16, MED17, MED20, MED26, MED29, MED4, MED9, MEGF8, MEIS2, MEIS3, MELTF, MEMO1, MEMO1P4, METAP2, METTL15, METTL17, METTL18, METTL21A, METTL23, METTL2A, METTL2B,
METTL3, MEX3C, MFF, MFF-DT, MFSD11, MFSD12, MFSD8, MGA, MGME1, MGRN1, MGST3, MHENCR, MIA3, MIB2, MICAL1, MICAL2, MICAL3, MICU1, MIDN, MINCR, MIOS, MIR1273C, MIR1302-3, MIR130AHG, MIR1470,
MIR153-1, MIR17HG, MIR194-1, MIR2113HG, MIR3180-5, MIR3181, MIR3188, MIR320A, MIR3659HG, MIR3912, MIR3913-1, MIR3928, MIR4428, MIR4449, MIR4453HG, MIR4488, MIR449C, MIR4512, MIR4519, MIR4522, MIR4530, MIR4638, MIR4674, MIR4710, MIR4727,
MIR5091, MIR5188, MIR548AW, MIR5588, MIR615, MIR638, MIR6765, MIR6821, MIR762HG, MIR770, MIR9-1HG, MIRLET7I, MIRLET7IHG, MIS18A, MITD1, MITF, MKLN1, MKLN1-AS, MKX, MLEC, MLH1, MLLT1, MLXIP, MMAB, MMACHC,
MMEL1, MMP11, MMP15, MMP24OS, MMS22L, MMUT, MNAT1, MNMIP1, MNT, MOB1B, MOB3A, MOB4, MOCS1, MOCS2, MOCS2-DT, MON1B, MORC2, MORC4, MORF4L1, MORN4, MPHOSPH10, MPHOSPH9, MPI, MPLKIP, MPP2,
MPRIP, MRM2, MRM3, MRNIP, MRNIP-DT, MRPL1, MRPL11, MRPL16, MRPL21, MRPL27, MRPL28, MRPL30, MRPL33, MRPL39, MRPL41, MRPL44, MRPL45, MRPL46, MRPL49, MRPL58, MRPS10, MRPS11, MRPS14, MRPS16, MRPS18B,
MRPS18C, MRPS2, MRPS23, MRPS24, MRPS31, MRPS31P5, MRPS33, MRPS35, MRPS6, MRPS9-AS1, MRTFA, MRTO4, MSANTD2, MSANTD2-AS1, MSH3, MSH6, MSL1, MSMP, MSRB1, MSRB2, MSRB3, MST1, MSX1, MT2A, MTA1,
MTA2, MTARC1, MTARC2, MTCH2, MTDH, MTERF1, MTERF3, MTERF4, MTF2, MTFMT, MTFR1L, MTHFD1, MTHFS, MTM1, MTMR14, MTRF1, MTRFR, MTUS1, MTUS1-DT, MUL1, MUS81, MVK, MXD3, MXI1, MYCBP2,
MYG1, MYH10, MYH9, MYH9-DT, MYL12-AS1, MYL12A, MYL12B, MYL5, MYL6, MYL6B-AS1, MYLK, MYO10, MYO15B, MYO3A, MYO5C, MYO9B, MYORG, MYPOP, MZT2B, NAA30, NAA60, NAB1, NABP2, NACC1, NAGK,
NAGLU, NAGPA, NALT1, NAMPT, NAMPT-AS1, NAP1L4, NAPB, NAPRT, NAT14, NAT9, NAV2, NBN, NBPF11, NBPF12, NBPF15, NBPF19, NBPF25P, NCAM1, NCAM1-AS2, NCAPH, NCAPH2, NCBP1, NCBP3, NCLN, NCOA2,
NCOA3, NCOA4, NCOA5, NCOA7, NCOR2, NDC1, NDOR1, NDST2, NDUFA10, NDUFA12, NDUFA6, NDUFA6-DT, NDUFA7, NDUFAF1, NDUFAF3, NDUFAF6, NDUFB1, NDUFB3, NDUFB7, NDUFB9, NDUFC2, NDUFC2-KCTD14, NDUFS3, NDUFS4, NDUFV2-AS1,
NEAT1, NEBL, NECAP2, NECTIN3, NEDD8, NEDD8-MDP1, NEIL1, NEK7, NELFB, NELFE, NEMP1, NENF, NEO1, NEUID, NEURL2, NFATC2IP, NFIA, NFIA-AS1, NFIB, NFIC, NFKB2, NFKBID, NFKBIL1, NFS1, NFYB,
NHP2, NHSL3, NIBAN3, NIFK, NIP7, NKAIN4, NKAPD1, NKAPP1, NKILA, NKIRAS2, NKX2-2, NLE1, NLGN1, NMD3, NME1, NME1-NME2, NME2, NMNAT1, NMT1, NMT2, NOC2L, NOC3L, NOC4L, NOL11, NOL4L,
NOL9, NOLC1, NOP10, NOP16, NOP53, NOP9, NORAD, NOS3, NOSIP, NOTCH1, NOTCH2, NOTCH2NLA, NOXA1, NPAS3, NPHP3, NPHP3-ACAD11, NPHS1, NPLOC4, NPM1, NPRL2, NR1D2, NR1H2, NR1H3, NR2C1, NR2C2,
NR2F1, NR2F1-AS1, NR2F6, NR3C2, NR4A2, NR4A3, NR6A1, NRAS, NRBF2, NRDC, NRG2, NRM, NRSN2-AS1, NRXN2, NSA2, NSD2, NSFL1C, NSMCE2, NSMF, NSUN2, NSUN6, NT5C2, NT5DC3, NT5M, NTAN1,
NTF3, NTMT1, NTS, NUB1, NUBP1, NUBP2, NUBPL, NUCKS1, NUDCD3, NUDT1, NUDT14, NUDT16L1, NUDT18, NUDT19, NUDT3, NUDT6, NUDT9, NUP107, NUP133, NUP155, NUP160, NUP214, NUP42, NUP43, NUP54,
NUS1, NUTM1, NUTM2A-AS1, NXN, NXPH4, NYAP1, OBSL1, OCEL1, OCIAD1, ODAD1, OFD1, OGDHL, OGFRL1, OGT, OLIG1, OLIG2, OPTN, ORAI1, ORC2, ORC4, ORMDL1, ORMDL3, OS9, OSBP2, OSBPL10,
OSBPL1A, OSBPL8, OSCP1, OSER1, OSER1-DT, OSMR, OTUB1, OTUB2, OTUD1, OTUD7B, OTULIN, OTULIN-DT, OTULINL, OXR1, OXSR1, P3H3, P3H4, P4HA1, P4HTM, PABIR2, PABIR3, PABPC1, PABPC1L, PACRG, PACSIN2,
PAF1, PAFAH1B3, PAFAH2, PAK2, PAK4, PALM, PAMR1, PANK2, PANK3, PANK4, PAQR4, PARD3, PARK7, PARL, PARP1, PARP12, PARP2, PARP4, PARP6, PARP9, PATZ1, PAWR, PAWRP1, PAX9, PAXBP1,
PBRM1, PBX2, PBX3, PC, PCAT19, PCBP2, PCBP3, PCED1A, PCGF2, PCLAF, PCMT1, PCMTD2, PCNA, PCNP, PCNT, PCNX2, PCSK2, PCSK5, PCYOX1L, PCYT1A, PDAP1, PDCD2L, PDCL, PDE4A, PDE4DIPP6,
PDE5A, PDE6D, PDF, PDHA1, PDIA6, PDLIM5, PDP1, PDPK1, PDPR2P, PDS5B, PDSS2, PDXDC2P, PDXDC2P-NPIPB14P, PDXK, PDZD2, PDZD7, PEAK1, PEBP4, PECR, PEF1, PEMT, PER3, PES1, PEX10, PEX11A,
PEX11B, PEX12, PEX13, PEX16, PEX19, PEX3, PFDN4, PFDN6, PFKFB3, PFKFB3-AS1, PFKFB4, PFKL, PGAM5, PGAP1, PGBD1, PGBD2, PGK1, PGLS, PGLS-DT, PGM2, PGM5P2, PGS1, PHAF1, PHF1, PHF11,
PHF20, PHF21A, PHF23, PHF5A, PHF7, PHKG2, PHLDA1, PHLDA3, PHLDB1, PHOSPHO2, PHTF2, PHYH, PHYKPL, PI4KA, PIAS3, PICALM, PICK1, PIERCE1, PIF1, PIGC, PIGG, PIGL, PIGM, PIGP, PIGQ,
PIGU, PIH1D1, PIH1D2, PIK3R1, PIK3R2, PIK3R3, PIM1, PIN4, PINX1, PIP4K2C, PIP5KL1, PISD, PITRM1, PJA2, PKD1, PKDCC, PKIB, PKM, PKMYT1, PKN2, PKNOX1, PKP2, PLA2G15, PLAG1, PLAT,
PLAU, PLAUR, PLBD2, PLCB3, PLCB4, PLCG1, PLD3, PLD6, PLEKHF2, PLEKHG5, PLEKHH1, PLEKHM1, PLK3, PLK4, PLLP, PLOD1, PLPP6, PLXDC1, PLXNA3, PLXNB1, PLXNB2, PLXNB3, PLXND1, PMEL, PMEPA1,
PML, PMPCB, PMS1, PNKP, PNMA1, PNMA2, PNP, PNPLA6, PNPLA7, PNPLA8, POC1B-GALNT4, POC5, POFUT2, POFUT3, POGZ, POLA1, POLD1, POLD2, POLD4, POLDIP2, POLE, POLE2, POLE3, POLH, POLK,
POLM, POLR1E, POLR1H, POLR1HASP, POLR2E, POLR2I, POLR2J4, POLR2M, POLR3A, POLR3D, POLR3G, POLR3H, POMT1, PON2, POR, POU2F1, POU2F2, POU3F1, PPARD, PPCDC, PPEF1, PPFIA1, PPFIA3, PPFIBP1, PPHLN1,
PPIF, PPIG, PPM1A, PPM1G, PPM1H, PPM1J, PPM1N, PPP1CA, PPP1CC, PPP1R10, PPP1R11, PPP1R12B, PPP1R13B, PPP1R13B-DT, PPP1R14B, PPP1R14B-AS1, PPP1R14C, PPP1R16A, PPP1R18, PPP1R35, PPP1R37, PPP1R3E, PPP2CB, PPP2R1A, PPP2R2A,
PPP2R2D, PPP2R3B, PPP2R3C, PPP2R5B, PPP2R5C, PPP3CB-AS1, PPP3CC, PPP4R1, PPP4R3A, PPP4R3B, PPP4R3B-DT, PPP5D1P, PPP6R3, PPTC7, PRAF2, PRAG1, PRC1, PRDM4, PRDM6, PRDM8, PRDX1, PRDX3, PRECSIT, PRELID2, PREX2,
PRICKLE2-AS3, PRIM2, PRKAA2, PRKAB1, PRKAB1-AS1, PRKAB2, PRKAG1, PRKAR1B, PRKCD, PRKCH, PRKCI, PRKCZ, PRKCZ-DT, PRKD2, PRKDC, PRKN, PRMT1, PRMT3, PRMT5, PRMT5-DT, PRORP, PROSER3, PROX1, PROX1-AS1, PRPF31,
PRPF40B, PRPF6, PRPH, PRPS2, PRR12, PRR14L, PRRC2B, PRRG2, PRRX2, PRSS16, PRXL2B, PRXL2C, PSAP, PSCA, PSEN2, PSIP1, PSKH1, PSMB5, PSMC2, PSMC3, PSMC3IP, PSMD1, PSMD11, PSMD3, PSMD6,
PSMD9, PSMF1, PSMG1, PSMG2, PSMG4, PSORS1C1, PSPH, PSTK, PTBP1, PTCD1, PTDSS1, PTDSS2, PTEN, PTER, PTGDS, PTGER4, PTK6, PTK7, PTMS, PTP4A2, PTPA, PTPN12, PTPN13, PTPN21, PTPN4,
PTPRA, PTPRB, PTPRF, PTPRH, PTPRU, PTRH1, PTRH2, PURB, PUS10, PUSL1, PXMP2, PXMP4, PYCR2, PYGL, PYGO2, QRFPR, QRICH1, QTRT2, R3HCC1, R3HDM2, R3HDM2-DT, RAB10, RAB11B-AS1, RAB11FIP1, RAB11FIP3,
RAB1A, RAB21, RAB22A, RAB23, RAB30, RAB30-DT, RAB35, RAB3D, RAB40B, RAB40C, RAB43, RAB5IF, RAB6A, RAB6B, RAB8A, RAB9A, RABAC1, RABEP2, RABGEF1, RABGGTA, RABL2B, RAC1, RAD17, RAD18, RAD23A,
RAD51AP1, RAD51D, RAD52, RAD54L, RAET1K, RAF1, RAI1, RALBP1, RALGAPA2, RALGDS, RALGPS1, RALY, RAN, RANBP1, RANBP17, RAP2B, RASAL2, RASAL2-AS1, RASAL3, RASGEF1A, RASGEF1B, RASGRP2, RASIP1, RASSF2, RASSF8-AS1,
RBAKDN, RBBP5, RBBP6, RBBP7, RBBP9, RBCK1, RBFA, RBFOX2, RBIS, RBM12, RBM15, RBM15B, RBM19, RBM28, RBM3, RBM39, RBM42, RBM45, RBM8A, RBMS1, RBMS2, RBPJ, RBPMS, RBPMS-AS1, RBSN,
RCAN1, RCC2, RCHY1, RCOR3, RDH10, RDH10-AS1, RDM1, RDX, REEP3, RELA, RELB, RELL1, REPS1, RESF1, RETREG2, REV1, REXO4, REXO5, RFC1, RFC2, RFTN1, RFXANK, RGS10, RGS12, RGS16,
RGS3, RHBDF2, RHOBTB2, RHOC, RHOF, RHOQ, RHOT1, RHPN1, RHPN1-AS1, RIC1, RIF1, RILP, RILPL2, RIMKLB, RIMS3, RIN3, RIPK4, RIT1, RLIM, RMC1, RMDN1, RMDN3, RMI1, RN7SKP175, RN7SL2,
RN7SL472P, RN7SL688P, RNA5SP146, RNASE11, RNASE4, RNASEH1, RNASEH1-DT, RNASEH2C, RNASEK, RNASEK-C17orf49, RND2, RNF103, RNF103-CHMP3, RNF123, RNF126, RNF130, RNF14, RNF141, RNF145, RNF150, RNF157, RNF157-AS1, RNF166, RNF168, RNF170,
RNF185, RNF19B, RNF213-AS1, RNF216P1, RNF217, RNF217-AS1, RNF24, RNF26, RNF34, RNF38, RNF43, RNF6, RNFT2, RNH1, RNPS1, RNU1-6P, RNU11, RNU2-17P, RNU5F-1, RNU6-1039P, RNU6-9, RNU6-920P, RNU6ATAC, RNU7-27P, RNVU1-14,
RNVU1-15, RNVU1-2, RNVU1-23, RNVU1-3, RNVU1-31, ROCK1, ROCK2, ROM1, ROMO1, ROPN1L, ROR1, RORA, RORA-AS1, RP2, RPGRIP1L, RPL13P5, RPL18, RPL22, RPL23, RPL23AP82, RPL26L1, RPL26L1-AS1, RPL27, RPL27A, RPL29,
RPL31, RPL32P3, RPL34, RPL34-DT, RPL36A, RPL36A-HNRNPH2, RPL37, RPL39L, RPL41, RPL7, RPL8, RPL9, RPP14, RPP21, RPP25L, RPP38, RPP38-DT, RPP40, RPRD1B, RPS13, RPS14, RPS16, RPS17, RPS18, RPS2,
RPS20, RPS26, RPS27L, RPS27P30, RPS28, RPS3A, RPS4X, RPS6KA1, RPS6KA5, RPS7, RPS8, RPSAP31, RPUSD2, RPUSD4, RRAGB, RRAGC, RRAGC-DT, RRAS, RRM1, RRM2, RRP15, RRP8, RSPH3, RSPO2, RSRC2,
RSU1, RTBDN, RTEL1, RTEL1-TNFRSF6B, RTF2, RTKN, RTKN2, RTL8C, RTN2, RTN3, RTTN, RUFY1, RUVBL1, RXYLT1, S100A10, S100A2, SAAL1, SAC3D1, SACK1E, SACK1G, SACM1L, SAE1, SALL2, SAMD11, SAMD4B,
SAMM50, SANBR, SAP30, SAP30-DT, SAR1A, SAR1B, SARAF, SART3, SASH1, SATB1, SATB2, SAXO2, SAXO5, SAYSD1, SBF1, SBK1, SBNO2, SCAF1, SCAF11, SCAF4, SCAI, SCAMP3, SCAMP4, SCAND3, SCAND3-AS1,
SCAP, SCAPER, SCARNA13, SCARNA2, SCFD1, SCG3, SCLT1, SCN1B, SCN4B, SCOC, SCPEP1, SCRIB, SCYL3, SDC4, SDE2, SDF4, SDHAF3, SDHAP3, SDHC, SEC11A, SEC11C, SEC13, SEC14L1, SEC22B, SEC24B,
SEC24B-AS1, SEC61A2, SEC61B, SEC62, SEC63, SEH1L, SELENOF, SELENOH, SELENOK, SELENOW, SEMA6A, SEMA6D, SENP6, SEPHS1, SEPTIN1, SEPTIN10, SEPTIN5, SEPTIN6, SEPTIN7P13, SEPTIN7P9, SERF2, SERHL, SERINC1, SERINC4, SERPINB8,
SERTAD3, SETD4, SETD5, SETDB1, SETMAR, SEZ6L2, SF3A1, SF3A3, SF3B4, SF3B5, SFMBT1, SFSWAP, SFXN3, SGCA, SGK1, SGK3, SGMS1, SGO1, SGO2, SGSM3, SH2D5, SH2D6, SH3BGRL2, SH3BP5, SH3D19,
SH3GL2, SH3GLB2, SHISA5, SHLD2, SHPK, SIAE, SIDT2, SIK2, SIL1, SIPA1L1, SIPA1L3, SIRAL1, SIRT1, SIRT6, SIVA1, SIX1, SIX2, SIX5, SKIC2, SKIC8, SKIDA1, SKP2, SLAIN2, SLC11A2, SLC12A7,
SLC15A4, SLC16A2, SLC17A7, SLC19A1, SLC19A2, SLC1A4, SLC1A5, SLC22A11, SLC22A15, SLC24A1, SLC24A4, SLC25A1, SLC25A16, SLC25A23, SLC25A32, SLC25A33, SLC25A35, SLC25A36, SLC25A6, SLC27A3, SLC27A5, SLC28A2-AS1, SLC29A2, SLC30A1, SLC30A6,
SLC30A6-DT, SLC30A7, SLC33A1, SLC35A5, SLC35D1, SLC35E1, SLC35E2B, SLC35E3, SLC35H1, SLC36A1, SLC36A4, SLC37A3, SLC38A1, SLC38A12, SLC38A2, SLC38A4-AS1, SLC38A6, SLC38A9, SLC39A1, SLC39A11, SLC39A3, SLC39A9, SLC41A1, SLC41A2, SLC44A1,
SLC46A1, SLC4A1AP, SLC4A8, SLC4A8-AS1, SLC50A1, SLC5A3, SLC68A1, SLC6A12, SLC6A15, SLC71A3P, SLC7A6, SLC8A2, SLC9A1, SLC9A6, SLC9A7, SLC9B1, SLC9D1, SLCO4A1, SLCO5A1, SLFN11, SLMAP, SLX9, SMAD2, SMAD3, SMAD6,
SMAGP, SMAP2, SMARCA4, SMARCC2, SMARCD2, SMARCE1, SMG1P1, SMG1P3, SMG1P5, SMG6, SMG7, SMG7-AS1, SMG9, SMIM10, SMIM10L2A, SMIM10L2B, SMIM26, SMIM30, SMNDC1, SMPD3, SMPD4, SMS, SMTN, SMYD5, SNAI1,
SNAI3, SNAP23, SNAP29, SNAP47, SNAPC2, SNAPC3, SNAPC5, SNAPIN, SND1, SNHG10, SNHG12, SNHG17, SNHG4, SNHG5, SNHG7, SNHG8, SNIP1, SNORA13, SNORA16A, SNORA21, SNORA24, SNORA26, SNORA48, SNORA78, SNORD12C,
SNORD54, SNORD55, SNRK, SNRNP200, SNRPA, SNRPB, SNRPC, SNRPE, SNUPN, SNX1, SNX10-AS1, SNX11, SNX14, SNX15, SNX16, SNX17, SNX30, SNX30-DT, SNX5, SNX8, SOAT1, SOCS1, SOCS5, SOCS7, SOD2,
SORBS1, SOS1, SOWAHC, SOX12, SOX13, SOX8, SP1, SP2, SP8, SPA17, SPACA9, SPAG1, SPAG16, SPAG4, SPAG5, SPAG9, SPAST, SPATA1, SPATA2, SPATA20, SPATA24, SPATA7, SPATS2L, SPECC1L, SPECC1L-ADORA2A,
SPHK2, SPIN1, SPINT2, SPIRE1, SPMIP4, SPOUT1, SPPL2B, SPRED2, SPRING1, SPRY2, SPRYD4, SPRYD7, SPSB3, SPTAN1, SPTB, SPTBN1, SPTBN4, SPTLC1, SQSTM1, SRCIN1, SRD5A1, SRD5A3-AS1, SREBF2, SRF, SRFBP1,
SRGAP3, SRP54, SRPK1, SRPK2, SRPK3, SRPRA, SRR, SRRD, SRSF1, SRSF10, SRSF11, SRSF2, SRSF5, SSBP1, SSBP4, SSC4D, SSR1, SSR3, SSR4, ST20, ST20-MTHFS, ST3GAL2, ST3GAL5, STAG3L3, STAP2,
STARD10, STARD13, STARD4, STAT1, STAT3, STAU1, STAU2, STEAP1, STK10, STK11, STK16, STK17B, STK3, STK32C, STK38L, STK40, STMN1, STMN3, STMP1, STN1, STOML1, STOX2, STRADB, STRIP1, STUM,
STX10, STX16, STX16-NPEPL1, STX18, STX18-AS1, STX3, STX4, STX6, STX7, STXBP2, STXBP4, SUCLG2, SUCLG2-DT, SUDS3, SUFU, SUGCT, SULT2B1, SUPT16H, SUPT4H1, SUPT5H, SUPT7L, SUPV3L1, SURF1, SURF2, SUSD3,
SV2B, SVBP, SYAP1, SYCE1L, SYCE3, SYMPK, SYNC, SYNGR2, SYNGR4, SYPL1, SYT7, SYTL2, SYVN1, SZRD1, TAB2, TAB3, TACC3, TACO1, TADA3, TAF10, TAF13, TAF3, TAF4, TAF6, TAF6L,
TAF9, TAFA2, TAGLN2, TALDO1, TAOK1, TARS2, TAS1R1, TATDN1, TATDN2, TBC1D12, TBC1D13, TBC1D14, TBC1D15, TBC1D16, TBC1D2, TBC1D22A, TBC1D22B, TBC1D23, TBC1D2B, TBC1D8B, TBCB, TBCD, TBKBP1, TBL1X, TBL3,
TBPL1, TC2N, TCAF1, TCEA2, TCEAL4, TCEANC, TCF12, TCF19, TCF3, TCF4, TCF7L1, TCOF1, TCP11L2, TCTN1, TDG, TDP1, TEAD1, TEAD3, TEAD4, TECR, TEDC1, TEFM, TENM3, TENT4B, TERF1,
TESMIN, TFAP2A, TFAP4, TFCP2, TFE3, TFEB, TFPT, TFRC, TGFB1, TGFB1I1, TGFB3, TGIF1, TGILR, TGOLN2, TGS1, THAP1, THAP10, THAP11, THAP12, THAP3, THAP4, THAP6, THAP7, THAP7-AS1, THAP8,
THEM4, THOC1, THUMPD1, THUMPD3, THUMPD3-AS1, TIAM1, TICAM1, TIGAR, TIMM10, TIMM10B, TIMM29, TIMM44, TIMM8A, TIMM9, TINF2, TIPARP, TIPE1, TIPIN, TIPRL, TJP3, TK1, TLCD3B, TLE2, TLE6, TLK1,
TLK2, TLR5, TM2D3, TM4SF19-AS1, TM7SF3, TM9SF4, TMBIM4, TMBIM6, TMC4, TMCC2, TMCO1, TMED7, TMED7-TICAM2, TMEM101, TMEM105, TMEM120A, TMEM120B, TMEM121B, TMEM126A, TMEM126B, TMEM128, TMEM129, TMEM130, TMEM131, TMEM132A,
TMEM141, TMEM143, TMEM145, TMEM147, TMEM147-AS1, TMEM14A, TMEM164, TMEM165, TMEM169, TMEM179B, TMEM18, TMEM18-DT, TMEM185B, TMEM191C, TMEM192, TMEM198B, TMEM200B, TMEM203, TMEM205, TMEM208, TMEM209, TMEM217, TMEM222, TMEM234, TMEM242,
TMEM259, TMEM260, TMEM274P, TMEM30A-DT, TMEM35B, TMEM41A, TMEM44, TMEM52, TMEM53, TMEM60, TMEM68, TMEM74, TMEM87A, TMEM87B, TMEM91, TMEM94, TMSB10, TMTC1, TMTC2, TMTC3, TMTC4, TNFAIP8, TNFRSF10B, TNFRSF21, TNFSF9,
TNIP1, TNK2, TNKS, TNNI3, TNNT1, TNPO2, TNRC6B, TNS2, TNS2-AS1, TOB1, TOB1-AS1, TOB2, TOMM22, TOMM40, TOMM6, TOP1MT, TOP3B, TOP6BL, TOR1A, TOR1B, TP53BP2, TPCN2, TPD52, TPD52L2, TPK1,
TPM3P9, TPMT, TPP1, TPRG1L, TPRKB, TPRN, TPST1, TPST2, TPX2, TRA2B, TRABD, TRABD2B, TRAFD1, TRAJ7, TRAK2, TRAM2-AS1, TRAPPC14, TRAPPC2, TRAPPC3, TRDMT1, TRIAP1, TRIB3, TRIM11, TRIM2, TRIM24,
TRIM26, TRIM33, TRIM37, TRIM41, TRIM46, TRIM52, TRIM56, TRIM62, TRIOBP, TRIP10, TRIP12, TRIP13, TRIP4, TRIP6, TRIR, TRMT1, TRMT2A, TRMT5, TRMT9B, TRPA1, TRUB2, TSC1, TSC22D4, TSEN34, TSEN54,
TSG101, TSGA10, TSHZ2, TSHZ3, TSLIG3B, TSLP, TSN, TSNAX, TSNAX-DISC1, TSNAX-DT, TSPAN15, TSPAN31, TSPAN9, TSPYL1, TSSK3, TSTD1, TSTD2, TTC13, TTC16, TTC19, TTC21B, TTC3, TTC31, TTC32, TTC34,
TTC4, TTC5, TTI1, TTI2, TTLL1, TTLL11, TTLL4, TTLL7, TTYH3, TUBA1A, TUBA1C, TUBB2A, TUBB4B, TUBGCP5, TUFT1, TUT1, TUT7, TVP23B, TWF1, TXLNG, TXN, TXNDC11, TXNDC12, TXNDC15, TXNDC5,
TXNIP, TXNL4A, TXNL4B, TXNRD1, TYMP, TYMS, TYW5, U2AF2, UACA, UBA1, UBA52, UBALD1, UBAP1, UBB, UBC, UBE2A, UBE2B, UBE2D1, UBE2D2, UBE2D3, UBE2E1, UBE2F, UBE2F-SCLY, UBE2H, UBE2J2,
UBE2O, UBE2Q2, UBE2R2, UBE2Z, UBE3C, UBE3D, UBE4A, UBIAD1, UBL4A, UBOX5, UBQLN2, UBQLN4, UBR2, UBR3, UBR5, UBTD2, UBTF, UBXN1, UBXN6, UCKL1, UCP2, UFC1, UFD1, UFL1, UFSP1,
UGCG, UHRF2, ULBP1, ULBP2, ULK1, ULK3, UNC13B, UNC45A, UNC5A, UNC5B, UNC5B-AS1, UNC93B1, UPF1, UPF2, UPP2, UQCC2, UQCC6, UQCRQ, URB1, URGCP, URI1, UROD, USE1, USF1, USF3,
USP13, USP15, USP2, USP2-AS1, USP22, USP24, USP27X, USP27X-DT, USP30, USP31, USP33, USP36, USP4, USP40, USP42, USP43, USP45, USPL1, UST, UTP14A, UTP15, UTP18, UTP23, UTP3, UVSSA,
VAMP2, VAMP3, VAMP4, VAPA, VARS1, VARS2, VASP, VAX2, VCP, VEGFA, VEZT, VGF, VGLL4, VIM, VIRMA, VIRMA-DT, VMA12, VMA22, VMP1, VOPP1, VPS13A, VPS16, VPS25, VPS26A, VPS26C,
VPS33A, VPS36, VPS37D, VPS45, VPS51, VPS52, VPS72, VPS8, VRK1, VSIG10, VTA1, VTI1B, VTRNA1-3, VWA1, VWA8, VWA8-AS1, VXN, WAC, WARS2, WARS2-AS1, WASHC2C, WASHC2FP, WASHC5, WBP2, WDFY3,
WDFY3-AS2, WDPCP, WDR11, WDR11-DT, WDR13, WDR18, WDR24, WDR26, WDR27, WDR31, WDR36, WDR43, WDR45, WDR45B, WDR46, WDR53, WDR62, WDR70, WDR76, WDR82, WDR83, WDR83OS, WDR87, WDR89, WDR93,
WDTC1, WEE1, WEE2-AS1, WNT10B, WNT9A, WRNIP1, WSB1, WTAP, WWOX, WWTR1, XIST, XKR6, XKR8, XPC, XPO6, XPR1, XRN1, XRN2, XTBD1, XYLB, YAF2, YAP1, YAP1-DT, YIPF2, YIPF6,
YJU2B, YKT6, YME1L1, YPEL2, YTHDF1, YWHAH, YWHAQ, YWHAZ, YY1, Y_RNA, Z82244.2, Z99572.1, ZBED11, ZBED6, ZBED8, ZBED8L, ZBTB11, ZBTB17, ZBTB18, ZBTB22, ZBTB3, ZBTB35, ZBTB38, ZBTB41, ZBTB42,
ZBTB45, ZBTB7A, ZC3H11A, ZC3H12A, ZC3H18, ZC3H3, ZC3H4, ZC3H6, ZC3H7B, ZC3HAV1, ZC3HC1, ZCCHC2, ZCCHC24, ZCCHC4, ZCWPW2, ZDHHC12, ZDHHC14, ZDHHC16, ZDHHC21, ZDHHC4, ZER1, ZFAND4, ZFAS1, ZFAT, ZFP1,
ZFP14, ZFP36L1, ZFYVE1, ZFYVE19, ZKSCAN1, ZMAT2, ZMIZ1, ZMIZ1-AS1, ZMIZ2, ZMYND19, ZNF10, ZNF106, ZNF112, ZNF133, ZNF142, ZNF148, ZNF155, ZNF16, ZNF160, ZNF169, ZNF174, ZNF175, ZNF18, ZNF181, ZNF205,
ZNF211, ZNF212, ZNF213-AS1, ZNF219, ZNF221, ZNF223, ZNF227, ZNF229, ZNF23, ZNF230, ZNF230-DT, ZNF233, ZNF239, ZNF25, ZNF25-DT, ZNF250, ZNF251, ZNF252P, ZNF252P-AS1, ZNF256, ZNF26, ZNF268, ZNF271P, ZNF280D, ZNF292,
ZNF3, ZNF304, ZNF318, ZNF326, ZNF331, ZNF333, ZNF335, ZNF341-AS1, ZNF391, ZNF410, ZNF414, ZNF43, ZNF432, ZNF436, ZNF436-AS1, ZNF438, ZNF444, ZNF446, ZNF461, ZNF470, ZNF470-DT, ZNF48, ZNF485, ZNF487, ZNF500,
ZNF501, ZNF516-AS1, ZNF524, ZNF540, ZNF549, ZNF550, ZNF554, ZNF561, ZNF561-AS1, ZNF562, ZNF569, ZNF56P, ZNF570, ZNF577, ZNF581, ZNF582, ZNF582-DT, ZNF584, ZNF593, ZNF596, ZNF599, ZNF606, ZNF606-AS1, ZNF609, ZNF611,
ZNF616, ZNF621, ZNF624, ZNF628, ZNF629, ZNF639, ZNF646, ZNF649-AS1, ZNF652, ZNF654, ZNF667, ZNF667-AS1, ZNF668, ZNF677, ZNF687, ZNF687-AS1, ZNF696, ZNF703, ZNF704, ZNF706, ZNF709, ZNF710, ZNF721, ZNF736, ZNF747,
ZNF747-DT, ZNF76, ZNF761, ZNF765, ZNF766, ZNF767P, ZNF768, ZNF77, ZNF774, ZNF775, ZNF776, ZNF786, ZNF787, ZNF792, ZNF800, ZNF805, ZNF816, ZNF816-ZNF321P, ZNF821, ZNF839, ZNF841, ZNF860, ZNF862, ZNF878, ZNF880,
ZNF888, ZNF892, ZNF92, ZNFX1, ZNHIT3, ZNRF2, ZNRF3, ZRANB2, ZRANB2-DT, ZSCAN12, ZSCAN16, ZSCAN20, ZSCAN21, ZSCAN26, ZSCAN30, ZSCAN32, ZSCAN9, ZSWIM7, ZSWIM8, ZYG11A

Factor: KLF8 (KLF transcription factor 8)
